Disease: Pterin-4 alpha-carbinolamine dehydratase deficiency
Species: Homo sapiens
Database: Orphanet rare diseases and associated genes
Description: A rare genetic, transient and benign form of hyperphenylalaninemia due to tetrahydrobiopterin deficiency and characterized by muscular hypotonia, irritability (detected by EEG), slow acquisition of psychomotor skills, age-dependent movement disorders, including dystonia and an accompanying excretion of 7-substituted pterins. Neurological developement is normal with dietary control of blood phenyalanine.
Identifier: ORPHA:1578
Parent terms: is a Hyperphenylalaninemia due to tetrahydrobiopterin deficiency

Associated genes (1):
- PCBD1 (pterin-4 alpha-carbinolamine dehydratase 1): disease-causing germline mutation(s), PMID:9760199
